Organism: Homo sapiens
Source: miEAA, miRPathDB GO Biological process mature

microRNAs (1):
- hsa-miR-206

microRNA set: prostate epithelial cord arborization involved in prostate glandular acinus morphogenesis
